# Septic peritonitis

Organism: Homo sapiens
Source: DisGeNET, all sources
Class: Disease or Syndrome

Score 0.1 to 0.3 (1):
- IL6 (interleukin 6)

Score below 0.1, mostly text-mined (7):
- DUSP1 (dual specificity phosphatase 1)
- GNE (glucosamine (UDP-N-acetyl)-2-epimerase/N-acetylmannosamine kinase)
- TNF (tumor necrosis factor)
- TNFRSF1A (TNF receptor superfamily member 1A)
- NCOA3 (nuclear receptor coactivator 3)
- CD300LF (CD300 molecule like family member f)
- SPRED2 (sprouty related EVH1 domain containing 2)

UMLS: C1404931
